sarcosine oxidase activity (GO:0008115)
Homo sapiens, miEAA, GO Annotations indirect mature

microRNAs (1):
hsa-miR-197-3p
